# developmental and epileptic encephalopathy 122

Organism: Xenopus laevis
Source: Alliance of Genome Resources disease annotations
Evidence codes: IEA electronic annotation

A developmental and epileptic encephalopathy that is characterized by infantile hypotonia, severe neurodevelopmental delay, intractable seizures, and distinct dysmorphic features and that has material basis in homozygous mutation in the MDGA2 gene on chromosome 14q21.

Associated genes (2):
- mdga2.L (MAM domain containing glycosylphosphatidylinositol anchor 2 L homeolog): implicated via orthology, IEA based on MDGA2 (Hsa)
- mdga2.S (MAM domain containing glycosylphosphatidylinositol anchor 2 S homeolog): implicated via orthology, IEA based on MDGA2 (Hsa)

Identifier: DOID:0051091
Synonyms: DEE122
Parent terms: is a autosomal recessive disease; is a developmental and epileptic encephalopathy
